ZNF202 (zinc finger protein 202)
Homo sapiens, ChEA3 tissue library, brain

Content: genes co-expressed with the factor in samples of this tissue

Co-expressed genes (300):
OR5P3 AC093162.3 AC009477.7 RP11-536C10.9 AC018865.11 FABP7P2 SLC25A6P5 RP3-354J5.3 RP11-255H23.5 STK33 RP3-388N15.2 RP11-281P11.1 AC064850.4 RP11-232D9.4 AC062016.1 DHRS3 AL121578.7 RP6-127F18.2 TAS2R7 RP11-956A19.1 PTGER4P2 LEAP2 RP11-1264N5.1 HUWE1 SVOPL
AC013444.1 ZNF488 DUX4L32 PNPT1 RP11-39H3.1 ATP5MFP1 DUX4L26 RP11-433P17.1 TSEN2P1 ARRDC5 WSB1 TMEM72 EIF4E2P1 DOLK RP11-356I18.1 RP11-187E13.3 CTB-14A14.1 GEMIN5 DPPA2P2 HSF5 TAF13P2 SCML2P2 RPS20P22 AC018693.5 CTD-2516K3.3
DIO1 RP5-874C20.7 RP11-397P13.6 NF1P8 RP11-478B9.2 ZNF597 ZNF736P7Y IMPG2 MTND5P25 ZNF239 RP3-435K13.1 EIF4G2 ZNF840P PRSS53 RP11-295P22.4 CNOT1 RP11-655M14.14 NRDE2 RP11-643G16.4 CTC-224D3.1 ODAD2P1 HSFY3P WDR88 DUSP12P1 RAD51AP2
PDHA1P1 RPL17P17 RP1-290I10.2 RP11-20I20.1 STPG3 SMIM11P1 VLDLR RP11-468O2.1 MS4A1 SLC16A1 RP11-259G18.1 RPSAP6 RP3-329A5.1 TUBB CTD-2062A1.2 HMGN5 CFAP58 ACTBP7 FAM9B RP11-546B8.1 CTC-436P18.5 AC083875.2 PFN1P8 CDC42P4 NELFCD
GCNT2P1 MAMDC2 RPS24P14 CLDN20 AC133551.1 RP11-746P2.3 RP11-101E5.7 AC007325.1 RP11-748L13.2 PSEN1 PCDH18 MTCO1P46 MRPS21P8 AP000344.4 ZNF658B POLR3DP1 SFPQ FBXW10B KRTAP5-9 KLF2P1 SF3B3 TSHR EDRF1 ERMARD CTD-2158P22.1
MGAM2 HNRNPA2B1 SGPL1 OR6K3 RPL7L1P3 HGH1 TRIM24 RP11-550I24.3 ZNF132 FIGNL1 BRD9P2 SLC25A30 NUDT4B NUDT4P2 RP11-213G2.3 CH17-431G21.1 UBBP2 TP53TG3F RPS6P8 CTC-232H10.1 MID1 PRKAG3 NECAP1P2 DNAJB13 ELAC2
TCERG1 EDA2R TIMELESS LOXL3 GOLGB1 RP11-1365D11.1 H2AC10P PIP4K2C RP4-700A9.1 FUBP1 ZNF808 KRT8P9 TMEM87B GRAP2 NRP2 SLC26A7 RSU1P3 ULK4 RP11-552O4.2 ZNF211 KDM3A CPT1B RP11-235D19.2 ZFHX2 GULP1
TATDN1P1 ZKSCAN2 CTD-2192J16.20 KPNA1 XPO1 SEPTIN11 UBE2R2 AC009237.10 CAT TNFSF4 OR8H2 RIMKLB LCE6A RP11-536C10.20 OR4A7P PRTG YRDCP3 FAM156B WDR3 BNIP3P6 GJC1 HSDL1 PBX3 PIGO ARID1A
DSPP RP11-551G24.3 MBOAT1 AC006326.3 RP11-886H22.1 REST WDR89 VPS35L MRPS11P1 MPPED2 ACTR3BP1 TEX44 COL11A1 AL355480.4 SLFN12 CYP4A22 AC074367.1 PPP6R3 ZNF207 USP9X SUPT16H NUP153 NUP188 MEAF6P1 RP11-561N12.6
PAPOLA AC128677.3 LRP6 FPR3 RP11-37J13.1 UBFD1 COLEC11 AC092580.1 TNPO1 HMGA2 EEF1A1 AQP7 CBFB NEUROD6 EIF2AK3 NSD2 ZMYM3 OIT3 SEC31A TMEM190 RDM1 RP11-829H16.5 ILF3 ADAM17 CEACAMP5
KATNAL2 ELOA WDFY2 ANKZF1 ABHD17C AC004951.5 AUTS2 EPHA5 SYNE2 ZNF700 RP11-576C12.1 TMEM221 PHF12 CTNND1 FCER1A RP13-977J11.5 CEP128 PLEKHG1 VANGL2 ABL1 POGZ LRRC37A12P PDS5A PRKRA FARP1
PLGLB2 ZNF697 SAXO6 DHX15 LAMTOR3 RPSAP57 FZD7 SLC26A5 RP11-750I4.2 NONO RP11-15J10.9 PARD3B MGME1 SGO1 IFT70B RPL31P63 ACOX3 YLPM1 PLIN3 STAP1 KIRREL1 NXPE4 EEF1G DENND4C ACLY
